irregular heartbeat
Mus musculus (genes given as human orthologs), Harmonizome dataset MPO Gene-Phenotype Associations

Any cardiac rhythm other than the normal sinus rhythm. Such a rhythm may be either of sinus or ectopic origin and either regular or irregular. An arrhythmia may be due to a disturbance in impulse formation or conduction or both. (Human Phenotype Ontology, HP_0011675)

Link: http://www.informatics.jax.org/searches/Phat.cgi?id=MP:0001636
Set type: phenotype
Association: gene-phenotype associations from phenotyping studies of knockout mice
Measurement: association by various assays depending on phenotype

Genes (47):
ACADVL, ACE, AKAP10, CACNA1C, CASQ2, CDH5, CTNNA3, EFNA1, ENPP2, ERBB2, FKBP1B, FOXP1, GJA1, GJA5, GLA, HADHB, HAS2, HCN2, HGF, HIRA, HSPG2, ITPA, JPH2, KCNA1, KCNH2,
KCNIP2, KCNJ8, MYH6, NHLH1, NRG1, NUP155, PITX2, PLN, RPSA, RYR2, SCN1A, SCN3B, SCN5A, SHOX2, SLC8A1, SMAD7, SP4, TBX3, TBX5, TGM2, TMOD1, VEGFA
